GO term: UFM1-modified protein reader activity
Species: Arabidopsis thaliana
Database: Gene Ontology annotations
Description: A molecular adaptor recognizes and binds a target protein containing a UFM1 modification and brings the target protein into contact with another protein to allow those proteins to function in a coordinated way.
Identifier: GO:0141185
Synonyms: UFM1 modified protein reader activity; UFM1-dependent protein binding
Parent terms: is a ubiquitin-like protein reader activity
Aspect: molecular function
Evidence codes: IBA biological aspect of ancestor

Genes annotated directly (1):
- AT2G35360 (ubiquitin family protein): enables, IBA
